# L-aspartate:2-oxoglutarate transaminase activity

Organism: Dictyostelium discoideum
Source: Gene Ontology annotations
Aspect: molecular function
Evidence codes: IBA biological aspect of ancestor; IEA electronic annotation; ISS sequence or structural similarity

Catalysis of the reaction: L-aspartate + 2-oxoglutarate = oxaloacetate + L-glutamate.

Genes annotated directly (2):
- aatA (aspartate aminotransferase): enables, IEA; ISS; IBA
- aatB (aspartate aminotransferase): enables, IEA; ISS

Identifier: GO:0004069
Synonyms: L-aspartate:2-oxoglutarate aminotransferase activity
Parent terms: is a amino acid transaminase activity
